Organism: Homo sapiens
Source: Harmonizome dataset Pathway Commons Protein-Protein Interactions
Set type: interacting protein
Association: protein-protein associations from low-throughput or high-throughput protein-protein interaction data
Measurement: association by data aggregation

Genes (4):
ABCC1, APP, CBL, PAXIP1

Gene set: TCN2
transcobalamin II. This gene encodes a member of the vitamin B12-binding protein family. This family of proteins, alternatively referred to as R binders, is expressed in various tissues and secretions. This plasma protein binds cobalamin and mediates the transport of cobalamin into cells. This protein and other mammalian cobalamin-binding proteins, such as transcobalamin I and gastric intrisic factor, may have evolved by duplication of a common ancestral gene. Alternative splicing results in multiple transcript variants.[provided by RefSeq, May 2010] (NCBI Entrez Gene Database, 6948)
Link: http://www.ncbi.nlm.nih.gov/gene/6948
